# SGPL1

Organism: Homo sapiens
Source: miEAA, miRTarBase mature

microRNAs (100):
hsa-miR-101-3p, hsa-miR-106a-5p, hsa-miR-106b-5p, hsa-miR-1204, hsa-miR-1226-3p, hsa-miR-124-3p, hsa-miR-125a-5p, hsa-miR-125b-1-3p, hsa-miR-125b-5p, hsa-miR-1268a, hsa-miR-1268b, hsa-miR-128-3p, hsa-miR-1289, hsa-miR-139-5p, hsa-miR-143-3p, hsa-miR-144-3p, hsa-miR-155-5p, hsa-miR-17-5p, hsa-miR-199a-3p, hsa-miR-199b-3p, hsa-miR-204-5p, hsa-miR-20a-5p, hsa-miR-20b-5p, hsa-miR-211-5p, hsa-miR-2110,
hsa-miR-2114-5p, hsa-miR-216a-3p, hsa-miR-218-5p, hsa-miR-222-5p, hsa-miR-24-3p, hsa-miR-27a-3p, hsa-miR-27b-3p, hsa-miR-3064-3p, hsa-miR-3129-5p, hsa-miR-3147, hsa-miR-3148, hsa-miR-323a-5p, hsa-miR-345-3p, hsa-miR-3609, hsa-miR-3622a-5p, hsa-miR-3681-3p, hsa-miR-3918, hsa-miR-3926, hsa-miR-4269, hsa-miR-4271, hsa-miR-4284, hsa-miR-4319, hsa-miR-4324, hsa-miR-4425, hsa-miR-4433a-3p,
hsa-miR-4435, hsa-miR-4524a-3p, hsa-miR-4524b-3p, hsa-miR-4640-5p, hsa-miR-4645-5p, hsa-miR-4673, hsa-miR-4708-5p, hsa-miR-4711-3p, hsa-miR-4725-3p, hsa-miR-4726-5p, hsa-miR-4732-3p, hsa-miR-4755-3p, hsa-miR-4768-3p, hsa-miR-4770, hsa-miR-4789-3p, hsa-miR-4796-3p, hsa-miR-5002-5p, hsa-miR-506-5p, hsa-miR-519d-3p, hsa-miR-526b-3p, hsa-miR-541-3p, hsa-miR-548ah-5p, hsa-miR-548s, hsa-miR-548v, hsa-miR-564,
hsa-miR-6088, hsa-miR-654-5p, hsa-miR-670-5p, hsa-miR-6715b-5p, hsa-miR-6716-5p, hsa-miR-6741-5p, hsa-miR-6748-5p, hsa-miR-6769a-5p, hsa-miR-6769b-5p, hsa-miR-6780b-5p, hsa-miR-6832-3p, hsa-miR-6895-5p, hsa-miR-7-5p, hsa-miR-7153-3p, hsa-miR-7158-5p, hsa-miR-767-5p, hsa-miR-7977, hsa-miR-8086, hsa-miR-8485, hsa-miR-873-5p, hsa-miR-876-3p, hsa-miR-892c-5p, hsa-miR-92a-2-5p, hsa-miR-93-5p, hsa-miR-936
